# Current tobacco smoking 1239

Organism: Homo sapiens
Source: Enrichr library UK Biobank GWAS v1
Set type: genes mapped to variants associated with a trait
Resource: https://www.ukbiobank.ac.uk/tag/gwas/

Genes (20):
PPP6C, PTPRF, FAM163B, SEMA6D, PLEKHA7, ZEB2, FBXO33, ARAP2, EPHX2, PHF5A, NCAM1, TENM2, KLHL29, ATP5MJ, MDFIC, CYP2A6, CABCOCO1, H2BC9, CTTNBP2, CHRNA4
